Organism: Mus musculus
Source: Gene Ontology annotations
Aspect: biological process
Evidence codes: IEA electronic annotation; IMP mutant phenotype; ISO sequence orthology

Genes annotated directly (6):
- Il1b (interleukin 1 beta): involved in, IEA; ISO
- Bmp7 (bone morphogenetic protein 7): involved in, IEA; ISO
- Cd47 (CD47 antigen (Rh-related antigen, integrin-associated signal transducer)): acts upstream of or within, IMP (part of inflammatory response) PMID:28228282
- Cfh (complement component factor h): acts upstream of or within, IMP (part of inflammatory response) PMID:28228282
- Thbs1 (thrombospondin 1): acts upstream of or within, IMP (part of inflammatory response) PMID:28228282
- Cd44 (CD44 antigen): involved in, ISO

GO term: monocyte aggregation
The adhesion of one monocyte to one or more other monocytes via adhesion molecules.
Identifier: GO:0070487
Synonyms: mononuclear phagocyte aggregation
Parent terms: is a leukocyte aggregation
